Organism: Homo sapiens
Source: Harmonizome dataset DrugBank Drug Targets
Set type: drug
Association: protein-drug associations by manual literature curation
Measurement: association by literature curation

Genes (10):
- CYP2C9 (cytochrome P450 family 2 subfamily C member 9)
- SLC6A4 (solute carrier family 6 member 4)
- CYP2D6 (cytochrome P450 family 2 subfamily D member 6 (gene/pseudogene))
- CYP2B6 (cytochrome P450 family 2 subfamily B member 6)
- CYP3A4 (cytochrome P450 family 3 subfamily A member 4)
- ABCB1 (ATP binding cassette subfamily B member 1)
- SLC6A3 (solute carrier family 6 member 3)
- CYP2C19 (cytochrome P450 family 2 subfamily C member 19)
- ABCG2 (ATP binding cassette subfamily G member 2 (JR blood group))
- SLC6A2 (solute carrier family 6 member 2)

Gene set: Venlafaxine
A tertiary amino compound that is N,N-dimethylethanamine substituted at position 1 by a 1-hydroxycyclohexyl and 4-methoxyphenyl group. (Chemical Entities of Biological Interest Ontology, CHEBI_9943)
Link: http://www.drugbank.ca/drugs/DB00285
